# camphor

Organism: Homo sapiens
Source: DSigDB
Evidence: text mining of abstracts

Genes named with it (9):
- ACHE (acetylcholinesterase (Yt blood group)): PMID 22001190, 24250353, 23666009, 23870987, 22510493
- AKR1B1 (aldo-keto reductase family 1 member B): PMID 21668645, 23058847, 20005209, 20204614, 24004914
- CYGB (cytoglobin): PMID 23832606, 21322494, 20950270, 22487399, 25016412, 23634216
- CYP2B6 (cytochrome P450 family 2 subfamily B member 6): PMID 20297780, 21562741, 20690650, 21615185, 20576606
- IL6 (interleukin 6): PMID 22577523, 23955115, 23797659, 23488631, 20156520
- SLC7A1 (solute carrier family 7 member 1): PMID 23353058, 25002023, 20355101, 24129001, 23797659
- TRPA1 (transient receptor potential cation channel subfamily A member 1): PMID 20844118, 23271453, 23926288, 22820265, 24122170, 21466812
- TRPV3 (transient receptor potential cation channel subfamily V member 3): PMID 21718307, 23625413, 23828908, 21321070, 21311684, 22300296
- VTRNA1-1 (vault RNA 1-1): PMID 22314297, 23955115, 23955115, 23828908, 21311684, 23926288
